Organism: Homo sapiens
Source: Enrichr library Rare Diseases AutoRIF ARCHS4 Predictions
Set type: genes associated with a disease
Resource: https://amp.pharm.mssm.edu/geneshot/

Genes (200):
ABCD1, ABTB2, ACOD1, ACSL1, ADORA2A, ADPRH, AMPD3, APOL2, APOL3, ARHGAP31, ARID5A, ATF5, BATF, BATF2, BCL2A1, BCL3, C1QA, C1QC, CAPG, CASP5, CCL3, CCL3L3, CCR5, CCRL2, CD163,
CD274, CD4, CD40, CD68, CD80, CEBPB, CH507-9B2.1, CHMP4B, CLCF1, CMPK2, COXFA4L3, CREG1, CSF3, CTSB, CTSZ, CXCL10, CXCL11, CXCL3, DHX58, DRAM1, DTX3L, DUSP2, DUSP5, EHD1, EMILIN2,
EPOP, EPSTI1, FCAMR, FCGRT, FFAR3, FLVCR2, FOLR2, FTL, GADD45B, GBP1, GBP2, GM2A, GPR132, GPR84, GRAMD1A, GRINA, GRN, HAPLN3, HCK, HELZ2, HERC6, ICAM1, IER3, IFI30, IFI35,
IFI44, IFI6, IFIH1, IFIT1, IFIT2, IFIT3, IFNB1, IL10, IL10RA, IL15RA, IL1B, IL1RN, IL27, INSIG1, IRAK2, IRF5, IRF7, ISG15, ISG20, KCNN4, KMO, LACTB, LAMP1, LAP3, LGALS9,
LGMN, LILRB1, LILRB2, LILRB4, LILRB5, LITAF, MAN2B1, MAPKAPK2, METRNL, MGAT1, MMP19, MMP9, MOB3C, MSC, MX1, MX2, MYO9B, NEURL3, NFKB1, NFKB2, NFKBIE, NINJ1, NIPAL4, NPC2, OAS1,
OAS2, OAS3, OASL, OGFR, OSCAR, PARP10, PARP12, PARP14, PFKFB3, PI4K2B, PIK3AP1, PIK3R5, PILRA, PIM3, PLAUR, PLEKHM2, PLEKHO1, PML, PSAP, PTGS2, PTPN1, RAB7B, RASL11A, RELB, RIGI,
RIPK1, RNASE1, RNF19B, RSAD2, SAMD9, SBNO2, SERPINB2, SHFL, SIGLEC1, SIRPA, SLAMF1, SLAMF7, SLC15A3, SLC25A28, SLC2A6, SLC43A2, SLC43A3, SOCS1, SOCS3, SOD2, SPHK1, SPSB1, SQOR, SRC, STAB1,
STAT2, STAT5A, STX11, TAP1, TICAM1, TNF, TNFAIP2, TNFAIP8, TNFRSF14, TNFRSF1B, TNFSF9, TNIP1, TNIP3, TOM1, TRAF1, TRIM25, TRIP10, TSPAN33, TYMP, TYROBP, UNC93B1, USP18, XXBAC-BPG116M5.17, ZC3H12A, ZNFX1

Gene list: Spondyloenchondrodysplasia
